# malate-aspartate shuttle

Organism: Xenopus tropicalis
Source: Gene Ontology annotations
Aspect: biological process
Evidence codes: IBA biological aspect of ancestor; IEA electronic annotation

The process of transferring reducing equivalents from NADH in the cytosol to the mitochondria via malate. Cytosolic aspartate aminotransferase converts aspartate to oxaloacetate, and cytosolic malate dehydrogenase uses NADH to convert oxaloacetate to malate in the cytosol; the malate-alpha-ketoglutarate carrier then transports the malate into the mitochondria where mitochondrial malate dehydrogenase uses NAD to convert malate back to oxaloacetate; the electrons on the reduced NADH are then available for use in the electron transport chain; mitochondrial aspartate aminotransferase converts oxaloacetate to aspartate, and the glutamate-aspartate carrier transports the aspartate back to the cytosol to complete the cycle.

Genes annotated directly (4):
- slc25a22l (solute carrier family 25 (mitochondrial carrier: glutamate), member 22 like): involved in, IBA
- slc25a13 (solute carrier family 25 member 13): acts upstream of or within, IEA | involved in, IBA
- slc25a18 (solute carrier family 25 member 18): involved in, IBA
- slc25a12 (solute carrier family 25 member 12): acts upstream of or within, IEA | involved in, IBA

Identifier: GO:0043490
Synonyms: malate aspartate shuttle; malate/aspartate shuttle; malate:aspartate shuttle
Parent terms: is a NAD+ metabolic process
